# Core matrisome

Organism: Mus musculus
Source: Matrisome Project master list (Naba et al. 2012, PMID:22159717)

ECM Glycoproteins (194):
Otogl, Hmcn2, Zp3, Mfap2, Mfap4, Tnfaip6, Tnxb, Sparc, Rspo3, Zp3r, Lama5, Fgg, Slit2, Cdcp2, Cilp, Lama1, Vwa5b2, Lamc2, Cthrc1, Vwa3b, Svep1, Tectb, Fbn2, Fbln5, Ambn,
Pxdn, Vwa5a, Matn1, Papln, Cdcp3, Igfbp6, Sbspon, Comp, Rspo1, Sspo, Thbs3, Smoc2, Rspo2, Adipoq, Fras1, Fbln7, Spp1, Egfem1, Otol1, Fndc8, Lamb3, Igfals, Ndnf, Thbs1, Bmper,
Tsku, Igsf10, AW551984, Tnn, Lama2, Spon2, Kcp, Ltbp2, Dmp1, Fn1, Vtn, Tecta, Spon1, Vwa7, Vwf, Slit3, Efemp2, Tgfbi, Igfbp3, Thbs4, Lrg1, Oit3, Rspo4, Mfap5, Ltbp3,
Emid1, Postn, Ntn1, Igfbp2, Fbn1, Mgp, Zp2, Ltbp1, Bsph1, Lama4, Vwce, Fbln2, Mfap3, Ntn5, Bsph2, Aebp1, Fgb, Emilin2, Thbs2, Sparcl1, Lamc1, Pcolce2, Ntng2, Zp1, Creld2,
Abi3bp, Mfap1a, Nid2, Fndc7, Mmrn1, Agrn, Npnt, Tnc, Colq, Ccn3, Slamf6, Crispld1, Vwa3a, Lamc3, Lgi2, Emilin3, Nell2, Smoc1, Gldn, Creld1, Bglap3, Fga, Thsd4, Igfbp7, Mepe,
Reln, Lgi3, Cilp2, Vwa1, Bglap2, Dmbt1, Edil3, Ltbp4, Ccn5, Lgi4, Lgi1, Igfbp4, Ints6l, Efemp1, Tspear, Srpx2, Igfbp1, Vwa2, Fgl1, Ccn4, Fgl2, Gas6, Ccn2, Dpt, Igfbp5,
Tinag, Egflam, Crispld2, Nell1, Vit, Matn2, Matn4, Amelx, Otog, Igfbpl1, Fbln1, Mfap1b, Nid1, Ntn4, Ibsp, Fndc1, Tnr, Ccn6, Pcolce, Ecm2, Ntng1, Slit1, Mmrn2, Vwde, Ecm1,
Lamb1, Sned1, Dspp, Ntn3, Tinagl1, Srpx, Emilin1, Eln, Ints14, Zpld1, Crim1, Coch, Ccn1, Mfge8, Hmcn1, Matn3, Vwa5b1, Lama3, Lamb2

Collagens (44):
Col10a1 Col11a1 Col11a2 Col12a1 Col13a1 Col14a1 Col15a1 Col16a1 Col17a1 Col18a1 Col19a1 Col1a1 Col1a2 Col20a1 Col22a1 Col23a1 Col24a1 Col25a1 Col26a1 Col27a1 Col28a1 Col2a1 Col3a1 Col4a1 Col4a2
Col4a3 Col4a4 Col4a5 Col4a6 Col5a1 Col5a2 Col5a3 Col6a1 Col6a2 Col6a3 Col6a4 Col6a5 Col6a6 Col7a1 Col8a1 Col8a2 Col9a1 Col9a2 Col9a3

Proteoglycans (36):
Acan, Aspn, Bcan, Bgn, Chad, Chadl, Dcn, Epyc, Esm1, Fmod, Hapln1, Hapln2, Hapln3, Hapln4, Hspg2, Impg1, Impg2, Kera, Lum, Ncan, Nepn, Nyx, Ogn, Omd, Optc,
Podn, Podnl1, Prelp, Prg2, Prg3, Prg4, Spock1, Spock2, Spock3, Srgn, Vcan

Parent terms: is a Matrisome
Child terms with annotated genes: ECM Glycoproteins (194); Collagens (44); Proteoglycans (36)
